# positive regulation of granzyme B production

Organism: Sus scrofa
Source: Gene Ontology annotations
Aspect: biological process
Evidence codes: IEA electronic annotation

Any process that activates or increases the frequency, rate, or extent of production of granzyme B.

Genes annotated directly (2):
- CD244 (CD244 molecule): involved in, IEA
- PTPN22 (protein tyrosine phosphatase non-receptor type 22): involved in, IEA

Identifier: GO:0071663
Parent terms: is a positive regulation of production of molecular mediator of immune response; is a regulation of granzyme B production
Regulates: positively regulates granzyme B production
